Set: GOBP_HUMORAL_IMMUNE_RESPONSE_MEDIATED_BY_CIRCULATING_IMMUNOGLOBULIN
Species: Mus musculus
Database: MSigDB 2026.2.Mm, GO biological process
Description: humoral immune response mediated by circulating immunoglobulin
Exact source: GO:0002455

Members (45):
AI182371, Bcl3, C1qa, C1qb, C1qc, C1ra, C1rb, C1s1, C1s2, C2, C3, C4a, C4b, C4bp, Cd46, Cd55, Cd81, Cr1l, Cr2, Crp, Exo1, Fcer2a, Fcgr2b, Fcmr, Foxj1,
Gimap3, Gimap5, Hc, Hpx, Igha, Ighe, Ighg1, Ighg2b, Ighg2c, Ighg3, Ighm, Lta, Nod2, Ptpn6, Ptprc, Susd4, Tnf, Trem2, Zp3, Zp3r
